Organism: Homo sapiens
Source: miEAA, miRTarBase mature

microRNAs (23):
hsa-miR-1266-5p, hsa-miR-1323, hsa-miR-3065-5p, hsa-miR-3934-3p, hsa-miR-4287, hsa-miR-4469, hsa-miR-4518, hsa-miR-4685-3p, hsa-miR-4768-5p, hsa-miR-5189-3p, hsa-miR-548o-3p, hsa-miR-5582-3p, hsa-miR-6752-3p, hsa-miR-6798-5p, hsa-miR-6817-3p, hsa-miR-6833-3p, hsa-miR-6845-3p, hsa-miR-6867-3p, hsa-miR-6873-3p, hsa-miR-7110-3p, hsa-miR-7113-3p, hsa-miR-767-3p, hsa-miR-942-5p

microRNA set: FBXO2
